Phenotype: chemical compound excretion: abnormal (hypoxanthine)
Species: Saccharomyces cerevisiae S288C
Database: Saccharomyces Genome Database phenotype annotations
Parent terms: is a chemical compound excretion: abnormal

Genes whose perturbation gives this phenotype (1):
- ADE12 (adenylosuccinate synthase): null, classical genetics PMID:5807803
